microRNA set: neuronal ion channel clustering (GO:0045161)
Species: Mus musculus
Database: miEAA, GO Annotations indirect mature

microRNAs (4):
mmu-miR-26a-5p, mmu-miR-340-5p, mmu-miR-425-5p, mmu-miR-758-3p
